Organism: Bos taurus
Source: Gene Ontology annotations
Aspect: biological process
Evidence codes: IEA electronic annotation

Genes annotated directly: involved in, IEA (12):
- FOXJ2 (forkhead box J2)
- FGF2 (fibroblast growth factor 2)
- JUN (Jun proto-oncogene, AP-1 transcription factor subunit)
- MMP2 (matrix metallopeptidase 2)
- MMP9 (matrix metallopeptidase 9)
- NR4A3 (nuclear receptor subfamily 4 group A member 3)
- IGF1 (insulin like growth factor 1)
- HTR1B (5-hydroxytryptamine receptor 1B)
- MEF2D (myocyte enhancer factor 2D)
- IGFBP5 (insulin like growth factor binding protein 5)
- ERN1 (endoplasmic reticulum to nucleus signaling 1)
- P2RY6 (pyrimidinergic receptor P2Y6)

GO term: positive regulation of vascular associated smooth muscle cell proliferation
Any process that activates or increases the frequency, rate or extent of vascular smooth muscle cell proliferation.
Identifier: GO:1904707
Synonyms: positive regulation of vascular smooth muscle cell proliferation; positive regulation of VSMC proliferation; up regulation of vascular smooth muscle cell proliferation; up regulation of VSMC proliferation; up-regulation of vascular smooth muscle cell proliferation; up-regulation of VSMC proliferation
Parent terms: is a positive regulation of smooth muscle cell proliferation; is a regulation of vascular associated smooth muscle cell proliferation
Regulates: positively regulates vascular associated smooth muscle cell proliferation
